Small Lymphocytic Lymphoma
Homo sapiens, DisGeNET, all sources

UMLS: C0855095
Class: Neoplastic Process

Score 0.3 or more (10):
POT1, CCND1, TP53, ATM, IGHG1, P2RX7, RPS15, IKZF3, IGHV3-21, ARL11

Score 0.1 to 0.3 (61):
- BCL2 (BCL2 apoptosis regulator)
- IRF4 (interferon regulatory factor 4)
- DLEU1 (deleted in lymphocytic leukemia 1)
- LEF1 (lymphoid enhancer binding factor 1)
- ACTA2 (actin alpha 2, smooth muscle)
- FAS (Fas cell surface death receptor)
- BAK1 (BCL2 antagonist/killer 1)
- CASP8 (caspase 8)
- CASP10 (caspase 10)
- DTNB (dystrobrevin beta)
- GPR37 (G protein-coupled receptor 37)
- HDLBP (high density lipoprotein binding protein)
- HLA-DQA1 (major histocompatibility complex, class II, DQ alpha 1)
- HLA-DQA2 (major histocompatibility complex, class II, DQ alpha 2)
- HLA-DRB1 (major histocompatibility complex, class II, DR beta 1)
- IRF8 (interferon regulatory factor 8)
- SP110 (SP110 nuclear body protein)
- LPP (LIM domain containing preferred translocation partner in lipoma)
- MGAT5 (alpha-1,6-mannosylglycoprotein 6-beta-N-acetylglucosaminyltransferase)
- NCK1 (NCK adaptor protein 1)
- OAS3 (2'-5'-oligoadenylate synthetase 3)
- OPRM1 (opioid receptor mu 1)
- SERPINB6 (serpin family B member 6)
- PVT1 (Pvt1 oncogene)
- RPS6KB1 (ribosomal protein S6 kinase B1)
- RREB1 (ras responsive element binding protein 1)
- CFLAR (CASP8 and FADD like apoptosis regulator)
- FARP2 (FERM, ARH/RhoGEF and pleckstrin domain protein 2)
- BCL2L11 (BCL2 like 11)
- TSBP1 (testis expressed basic protein 1)
- SP140 (SP140 nuclear body protein)
- ELL2 (elongation factor for RNA polymerase II 2)
- QPCT (glutaminyl-peptide cyclotransferase)
- PRKD2 (protein kinase D2)
- IPCEF1 (interaction protein for cytohesin exchange factors 1)
- C11orf21 (chromosome 11 open reading frame 21)
- NCAPH2 (non-SMC condensin II complex subunit H2)
- ULK4 (unc-51 like kinase 4)
- BANK1 (B cell scaffold protein with ankyrin repeats 1)
- ACOXL (acyl-CoA oxidase like)
- MYNN (myoneurin)
- GRAMD1B (GRAM domain containing 1B)
- RHOU (ras homolog family member U)
- CSRNP1 (cysteine and serine rich nuclear protein 1)
- ILRUN (inflammation and lipid regulator with UBA-like and NBR1-like domains)
- RFX7 (regulatory factor X7)
- CLPTM1L (CLPTM1 like)
- VMP1 (vacuole membrane protein 1)
- BMF (Bcl2 modifying factor)
- CIB3 (calcium and integrin binding family member 3)
- DRAIC (downregulated RNA in cancer, inhibitor of cell invasion and migration)
- LRRC34 (leucine rich repeat containing 34)
- MDS2 (myelodysplastic syndrome 2 translocation associated)
- HYCC2 (hyccin PI4KA lipid kinase complex subunit 2)
- ACOXL-AS1 (ACOXL antisense RNA 1)
- GGNBP1 (gametogenetin binding protein 1 (pseudogene))
- MIR4435-2HG (MIR4435-2 host gene)
- DACT3-AS1 (DACT3 antisense RNA 1)
- PCAT1 (prostate cancer associated transcript 1)
- TSBP1-AS1 (TSBP1 and BTNL2 antisense RNA 1)
- CASC19 (cancer susceptibility 19)

Score below 0.1, mostly text-mined (49):
PIK3CD SLC35B2 BTK CD5 MS4A1 CD40LG NOTCH1 SELL IKZF2 IBTK KRT20 LOC102723407 LOC102724971 CD22 CD79A CDKN1B CCR8 ETS1 ETS2 IFNGR2 IGH IL7R IL12A IL13 ITGA4
ITGAX LTB KMT2A MME PIK3CA PIK3CB PIM1 PIK3CG RAD51 CCL13 SKP2 TNF TRAF2 CDR3 KALRN SLC28A1 CIB1 RAD51AP1 IGHV3OR16-7 IGHV3-69-1 PWWP3A BTLA MIR155 MIR34B
